intracellular iron ion homeostasis
Xenopus laevis, Gene Ontology annotations

A homeostatic process involved in the maintenance of a steady state level of iron ions within a cell.

Identifier: GO:0006879
Synonyms: cellular iron ion homeostasis
Parent terms: is a intracellular monoatomic cation homeostasis; is a inorganic ion homeostasis
Aspect: biological process
Evidence codes: IEA electronic annotation; ISS sequence or structural similarity

Genes annotated directly (2):
- fbxl5.L (F-box and leucine-rich repeat protein 5 L homeolog): acts upstream of or within, IEA; ISS
- ireb2.L (iron responsive element binding protein 2 L homeolog): acts upstream of or within, ISS

Genes annotated directly: acts upstream of or within, IEA (13):
fth1.2.L, fth1.L, scara5.S, ncoa4.S, fthi.S, fxn.L, MGC76132.L, hamp2.L, tfrc.S, tfrc.L, ncoa4.L, fth1.S, bola2B.L
